Organism: Homo sapiens
Source: miEAA, GO Annotations indirect mature

microRNAs (313):
hsa-miR-616-5p, hsa-miR-30b-3p, hsa-miR-652-3p, hsa-miR-5189-5p, hsa-miR-365b-3p, hsa-miR-4760-5p, hsa-miR-31-5p, hsa-miR-6765-3p, hsa-miR-7846-3p, hsa-miR-5700, hsa-miR-6867-5p, hsa-miR-544b, hsa-miR-6800-3p, hsa-miR-675-5p, hsa-miR-6752-3p, hsa-miR-3192-5p, hsa-miR-454-5p, hsa-miR-548ao-5p, hsa-miR-1227-3p, hsa-miR-8061, hsa-miR-5690, hsa-let-7c-5p, hsa-miR-6878-5p, hsa-miR-509-5p, hsa-miR-3187-5p,
hsa-miR-125a-5p, hsa-miR-323a-5p, hsa-miR-1273h-5p, hsa-miR-3689a-3p, hsa-miR-3674, hsa-miR-181c-5p, hsa-miR-588, hsa-miR-661, hsa-miR-365a-3p, hsa-miR-6885-3p, hsa-miR-485-5p, hsa-miR-4747-5p, hsa-miR-4505, hsa-miR-3938, hsa-miR-103a-2-5p, hsa-miR-4668-5p, hsa-miR-4516, hsa-miR-181d-5p, hsa-miR-887-5p, hsa-miR-6780a-5p, hsa-miR-3977, hsa-let-7b-5p, hsa-miR-148b-3p, hsa-miR-6736-5p, hsa-miR-149-3p,
hsa-miR-891b, hsa-miR-7977, hsa-miR-4439, hsa-miR-3189-5p, hsa-miR-548c-3p, hsa-miR-542-3p, hsa-miR-6771-3p, hsa-miR-6777-3p, hsa-miR-5011-5p, hsa-miR-1262, hsa-miR-4723-3p, hsa-miR-4755-5p, hsa-miR-210-5p, hsa-miR-3675-3p, hsa-miR-6512-3p, hsa-miR-1226-3p, hsa-miR-1914-3p, hsa-miR-4662a-5p, hsa-miR-8085, hsa-miR-3689d, hsa-miR-3174, hsa-miR-3689c, hsa-miR-4728-5p, hsa-miR-383-3p, hsa-miR-3913-5p,
hsa-miR-1285-3p, hsa-miR-6788-5p, hsa-miR-19a-3p, hsa-miR-4435, hsa-miR-612, hsa-miR-302d-5p, hsa-miR-5699-5p, hsa-miR-665, hsa-miR-3613-5p, hsa-miR-363-3p, hsa-miR-888-3p, hsa-miR-509-3-5p, hsa-miR-2115-5p, hsa-miR-3159, hsa-miR-3136-5p, hsa-miR-6860, hsa-miR-320a-3p, hsa-miR-190a-3p, hsa-miR-6884-5p, hsa-miR-877-3p, hsa-miR-4466, hsa-miR-4458, hsa-miR-4266, hsa-miR-218-5p, hsa-miR-642b-3p,
hsa-miR-373-5p, hsa-miR-4701-5p, hsa-miR-34a-5p, hsa-miR-4709-3p, hsa-miR-1277-5p, hsa-miR-519e-5p, hsa-miR-3620-3p, hsa-miR-8485, hsa-let-7g-5p, hsa-miR-196a-3p, hsa-miR-155-5p, hsa-miR-6134, hsa-miR-4695-5p, hsa-miR-584-3p, hsa-miR-4325, hsa-miR-375-3p, hsa-miR-423-5p, hsa-miR-24-3p, hsa-miR-4277, hsa-miR-6746-5p, hsa-miR-518e-3p, hsa-miR-6807-3p, hsa-miR-423-3p, hsa-miR-4451, hsa-miR-4742-3p,
hsa-miR-17-5p, hsa-miR-6893-5p, hsa-miR-4537, hsa-miR-940, hsa-miR-450a-1-3p, hsa-miR-191-3p, hsa-miR-16-5p, hsa-miR-200a-3p, hsa-miR-7703, hsa-miR-6857-3p, hsa-miR-7160-5p, hsa-miR-30c-2-3p, hsa-miR-4733-5p, hsa-miR-18a-3p, hsa-miR-5581-3p, hsa-miR-4293, hsa-miR-4418, hsa-miR-6858-3p, hsa-miR-193b-3p, hsa-miR-4746-3p, hsa-miR-92a-3p, hsa-miR-6855-3p, hsa-let-7a-5p, hsa-miR-5002-5p, hsa-miR-302b-5p,
hsa-miR-3929, hsa-miR-508-5p, hsa-miR-4284, hsa-miR-6785-5p, hsa-miR-6849-3p, hsa-miR-6738-5p, hsa-miR-3184-5p, hsa-miR-4686, hsa-miR-19b-3p, hsa-miR-141-3p, hsa-miR-92b-3p, hsa-miR-9-5p, hsa-miR-7112-5p, hsa-miR-4749-3p, hsa-miR-6807-5p, hsa-miR-3664-5p, hsa-miR-5580-3p, hsa-miR-6742-3p, hsa-miR-6769b-3p, hsa-miR-367-3p, hsa-miR-7-5p, hsa-miR-3187-3p, hsa-miR-5196-5p, hsa-miR-520f-5p, hsa-miR-338-3p,
hsa-miR-4701-3p, hsa-miR-181a-5p, hsa-miR-100-3p, hsa-miR-7106-5p, hsa-miR-5006-3p, hsa-miR-3689b-3p, hsa-miR-6894-5p, hsa-miR-6883-3p, hsa-miR-921, hsa-let-7f-5p, hsa-miR-4524a-3p, hsa-let-7e-5p, hsa-miR-520g-3p, hsa-miR-615-3p, hsa-miR-935, hsa-miR-708-5p, hsa-miR-10b-5p, hsa-miR-6782-3p, hsa-miR-1827, hsa-miR-3529-3p, hsa-miR-340-5p, hsa-miR-30c-1-3p, hsa-miR-642a-3p, hsa-miR-1272, hsa-miR-515-5p,
hsa-miR-4434, hsa-miR-10a-5p, hsa-miR-4793-3p, hsa-miR-3613-3p, hsa-miR-20a-3p, hsa-miR-520h, hsa-miR-4699-5p, hsa-miR-6792-3p, hsa-miR-4758-3p, hsa-miR-766-3p, hsa-miR-5584-3p, hsa-miR-6799-5p, hsa-miR-6720-5p, hsa-miR-4252, hsa-miR-186-5p, hsa-miR-6734-5p, hsa-miR-377-5p, hsa-miR-551b-5p, hsa-miR-215-5p, hsa-miR-98-5p, hsa-miR-6730-3p, hsa-miR-6749-3p, hsa-miR-6507-5p, hsa-miR-3622a-3p, hsa-miR-26b-5p,
hsa-miR-7113-3p, hsa-miR-3622b-3p, hsa-miR-204-5p, hsa-miR-6741-5p, hsa-miR-181b-5p, hsa-miR-32-5p, hsa-miR-6089, hsa-miR-1913, hsa-miR-122-3p, hsa-miR-939-3p, hsa-miR-455-3p, hsa-miR-6756-3p, hsa-miR-4517, hsa-miR-5703, hsa-miR-6840-3p, hsa-miR-556-5p, hsa-miR-374b-5p, hsa-miR-4513, hsa-miR-6892-3p, hsa-miR-335-5p, hsa-miR-636, hsa-miR-7162-3p, hsa-miR-329-3p, hsa-miR-30a-5p, hsa-miR-1-3p,
hsa-miR-6831-5p, hsa-miR-548ax, hsa-miR-4768-3p, hsa-miR-211-5p, hsa-miR-362-3p, hsa-miR-6851-5p, hsa-miR-448, hsa-miR-3973, hsa-miR-6513-5p, hsa-miR-23b-3p, hsa-miR-623, hsa-miR-217-5p, hsa-let-7i-5p, hsa-miR-5194, hsa-miR-4778-3p, hsa-miR-7706, hsa-miR-9-3p, hsa-miR-6731-5p, hsa-miR-296-3p, hsa-miR-6776-5p, hsa-miR-376a-5p, hsa-miR-6883-5p, hsa-miR-324-3p, hsa-miR-6771-5p, hsa-miR-25-3p,
hsa-miR-3183, hsa-miR-4478, hsa-miR-6808-5p, hsa-miR-6875-3p, hsa-miR-4536-5p, hsa-miR-4318, hsa-miR-6516-5p, hsa-miR-5787, hsa-miR-4500, hsa-miR-148a-5p, hsa-miR-548s, hsa-miR-339-5p, hsa-miR-5589-5p, hsa-miR-4779, hsa-miR-192-5p, hsa-miR-3927-3p, hsa-miR-4786-3p, hsa-miR-4649-3p, hsa-miR-6779-5p, hsa-miR-4691-5p, hsa-miR-3924, hsa-miR-331-3p, hsa-miR-6721-5p, hsa-miR-8066, hsa-let-7d-5p,
hsa-miR-671-5p, hsa-miR-6499-3p, hsa-miR-484, hsa-miR-4722-5p, hsa-miR-6073, hsa-miR-324-5p, hsa-miR-371b-5p, hsa-miR-6086, hsa-miR-873-3p, hsa-miR-3122, hsa-miR-4522, hsa-miR-3163, hsa-miR-136-5p

microRNA set: inner mitochondrial membrane organization (GO:0007007)
